Feline calicivirus: curated Gene Ontology annotations
Source: UniProt-GOA
Evidence codes: IDA direct assay

viral capsid (cellular component, GO:0019028)
- Q2NNN5 (Capsid protein VP1): part of, IDA PMID:29566061
